# 5'-adenylyl sulfate transmembrane transport (GO:1902558)

Organism: Homo sapiens
Source: miEAA, GO Annotations indirect mature

microRNAs (45):
- hsa-miR-4653-5p
- hsa-miR-6778-3p
- hsa-miR-4465
- hsa-miR-498-5p
- hsa-miR-6809-3p
- hsa-miR-26a-5p
- hsa-miR-103a-3p
- hsa-miR-6817-3p
- hsa-miR-500a-5p
- hsa-miR-5697
- hsa-miR-1297
- hsa-miR-29b-2-5p
- hsa-miR-130b-5p
- hsa-miR-16-5p
- hsa-miR-659-3p
- hsa-miR-550b-3p
- hsa-miR-627-3p
- hsa-miR-26b-5p
- hsa-miR-508-5p
- hsa-miR-3145-5p
- hsa-miR-4659a-3p
- hsa-miR-4714-5p
- hsa-miR-4659b-3p
- hsa-miR-3921
- hsa-miR-4522
- hsa-miR-24-3p
- hsa-miR-3908
- hsa-miR-15a-5p
- hsa-miR-6875-3p
- hsa-miR-302a-5p
- hsa-miR-548az-5p
- hsa-miR-6791-3p
- hsa-miR-501-5p
- hsa-miR-9-5p
- hsa-miR-3121-5p
- hsa-miR-561-3p
- hsa-miR-548t-5p
- hsa-miR-4778-3p
- hsa-miR-483-5p
- hsa-miR-488-5p
- hsa-miR-7110-3p
- hsa-miR-6829-3p
- hsa-miR-4753-3p
- hsa-miR-6836-3p
- hsa-miR-548n
